GO term: replication fork
Species: Saccharomyces cerevisiae S288C
Database: Gene Ontology annotations
Description: The Y-shaped region of a replicating DNA molecule, resulting from the separation of the DNA strands and in which the synthesis of new strands takes place. Also includes associated protein complexes.
Identifier: GO:0005657
Parent terms: is a cellular anatomical structure; part of chromosome
Child terms with annotated genes: DNA replication factor C complex (5); replisome (14); nuclear replication fork (41)
Aspect: cellular component
Evidence codes: IBA biological aspect of ancestor; IDA direct assay; IEA electronic annotation; IMP mutant phenotype; IPI physical interaction

Genes annotated directly (17):
- CHL1 (DNA helicase): located in, IPI PMID:27397686
- CTF4 (chromatin-binding protein CTF4): located in, IPI PMID:27397686
- DPB11 (protein kinase activating protein DPB11): located in, IDA PMID:10733584
- MCM10 (Mcm10p): located in, IMP PMID:15494305
- MEC1 (protein kinase MEC1): is active in, IDA PMID:41091836
- PIF1 (DNA helicase PIF1): located in, IDA PMID:26411679
- POL1 (DNA-directed DNA polymerase alpha catalytic subunit POL1): located in, IDA PMID:15773893
- POL2 (DNA polymerase epsilon catalytic subunit): located in, IDA PMID:15773893; IDA PMID:18851837
- POL3 (DNA-directed DNA polymerase delta POL3): located in, IDA PMID:15773893
- POL30 (proliferating cell nuclear antigen): located in, IDA PMID:12015307
- RAD30 (DNA-directed DNA polymerase eta): is active in, IBA | located in, IPI with POL30 PMID:11545742; IEA
- RAD55 (putative DNA-dependent ATPase RAD55): is active in, IBA
- REV1 (deoxycytidyl transferase): located in, IPI with POL30 PMID:17517887
- RRM3 (DNA helicase): located in, IDA PMID:17114583; IMP PMID:17114583; IDA PMID:26411679; IEA
- SEN1 (DNA/RNA helicase SEN1): located in, IDA PMID:23141540
- STN1 (Stn1p): is active in, IDA PMID:41091836
- YMR114C (putative peptide hydrolase): is active in, IBA

Complexes and other annotated entities (1):
- CHL1-CTF4 complex: located in, IPI PMID:27397686

Further genes annotated to more specific terms (42):
- CDC45 (DNA replication initiation factor CDC45)
- CDC48 (AAA family ATPase CDC48)
- CSM3 (Csm3p)
- CTF18 (Ctf18p)
- DIA2 (DNA-binding SCF ubiquitin ligase subunit DIA2)
- DPB2 (DNA polymerase epsilon noncatalytic subunit)
- DPB3 (DNA polymerase epsilon noncatalytic subunit)
- DPB4 (DNA polymerase epsilon noncatalytic subunit)
- ECO1 (Eco1p)
- HCS1 (ATP-dependent 5'-3' DNA helicase HCS1)
- MCM2 (MCM DNA helicase complex subunit MCM2)
- MCM3 (MCM DNA helicase complex subunit MCM3)
- MCM4 (MCM DNA helicase complex subunit MCM4)
- MCM5 (MCM DNA helicase complex subunit MCM5)
- MCM6 (MCM DNA helicase complex subunit MCM6)
- MCM7 (DNA replication licensing factor MCM7)
- MMS4 (Mms4p)
- MRC1 (chromatin-modulating protein MRC1)
- MUS81 (Mus81p)
- NPL4 (nuclear protein localization protein 4)
- POL12 (DNA-directed DNA polymerase alpha subunit POL12)
- POL31 (DNA-directed DNA polymerase delta subunit POL31)
- POL32 (DNA polymerase delta subunit POL32)
- PRI1 (DNA primase subunit PRI1)
- PRI2 (DNA primase subunit PRI2)
- PSF1 (DNA replication protein PSF1)
- PSF2 (DNA replication protein PSF2)
- PSF3 (DNA replication protein PSF3)
- RFA1 (replication factor A subunit protein RFA1)
- RFA2 (Rfa2p)
- RFA3 (Rfa3p)
- RFC1 (replication factor C subunit 1)
- RFC2 (replication factor C subunit 2)
- RFC3 (replication factor C subunit 3)
- RFC4 (replication factor C subunit 4)
- RFC5 (replication factor C subunit 5)
- RMI1 (Rmi1p)
- SLD5 (DNA replication protein SLD5)
- TOF1 (Tof1p)
- UBP10 (ubiquitin-specific protease UBP10)
- UBP12 (putative ubiquitin-specific protease UBP12)
- UFD1 (polyubiquitin-binding protein UFD1)
